Organism: Escherichia coli K-12
Source: Gene Ontology annotations
Aspect: biological process
Evidence codes: IEA electronic annotation

Genes annotated directly (2):
- yoeF (putative uncharacterized protein YoeF): involved in, IEA
- eutP (putative ethanolamine utilization acetate kinase EutP): involved in, IEA

Further genes annotated to more specific terms (27):
trpC puuR ybiB gss puuD speE patD puuP trpD trpE pabB tynA speG feaB puuC patA trpB puuE puuB speA pabA trpA sad speC puuA
speB speD

GO term: biogenic amine metabolic process
The chemical reactions and pathways occurring at the level of individual cells involving any of a group of naturally occurring, biologically active amines, such as norepinephrine, histamine, and serotonin, many of which act as neurotransmitters.
Identifier: GO:0006576
Synonyms: biogenic amine metabolism; cellular biogenic amine metabolic process
Parent terms: is a amine metabolic process
Child terms with annotated genes: polyamine metabolic process (17); biogenic amine biosynthetic process (13); phenylethylamine metabolic process (2)
